# dilated cardiomyopathy 2H

Organism: Rattus norvegicus
Source: Rat Genome Database disease ontology annotations
Evidence codes: ISO sequence orthology

A dilated cardiomyopathy characterized by rapidly progressive dilated cardiomyopathy and death in early infancy that has material basis in compound heterozygous mutation in the GET3 gene on chromosome 19p13.13.

Genes annotated directly (1):
- Get3 (guided entry of tail-anchored proteins factor 3, ATPase): ISO from ClinVar; ISO from OMIM

Identifier: DOID:0061411
Synonyms: CMD2H; Dilated Cardiomyopathy 2H
Parent terms: is a autosomal recessive disease; is a dilated cardiomyopathy
